Organism: Homo sapiens
Source: Human Protein Atlas

Genes (1):
- WFDC2 (WAP four-disulfide core domain 2)

Gene class: Aspartic protease inhibitor
